Phenotype: normal viability following cellular response to UV during mitotic S phase
Species: Schizosaccharomyces pombe
Database: PomBase single-locus phenotype annotations
Description: A cell population phenotype in which a normal proportion of cells in the population remains viable after exposure to ultraviolet light during S phase of the mitotic cell cycle.
Identifier: FYPO:0005625
Synonyms: normal cell population viability following cellular response to UV during mitotic S phase; normal viability following cellular response to ultraviolet light during mitotic S phase; normal viability following cellular response to UV during S phase of mitotic cell cycle; normal viability following UV exposure during mitotic S phase
Parent terms: is a normal viability following cellular response to UV

Genes whose perturbation gives this phenotype (2):
- rev1 (deoxycytidyl transferase Rev1): rev1delta (deletion, microscopy) PMID:26652183
- rev3 (DNA polymerase zeta catalytic subunit Rev3): rev3delta (deletion, microscopy) PMID:26652183
